Organism: Homo sapiens
Source: BloodGen3 blood transcription modules
Method: co-expression across 16 blood transcriptome conditions

Genes (39):
- ADGRG3 (adhesion G protein-coupled receptor G3)
- ALPK1 (alpha kinase 1)
- AQP9 (aquaporin 9)
- BASP1 (brain abundant membrane attached signal protein 1)
- BCL6 (BCL6 transcription repressor)
- BTNL8 (butyrophilin like 8)
- CASP4 (caspase 4)
- CASP5 (caspase 5)
- CR1 (complement C3b/C4b receptor 1 (Knops blood group))
- CREB5 (cAMP responsive element binding protein 5)
- CSF2RB (colony stimulating factor 2 receptor subunit beta)
- CXCR2 (C-X-C motif chemokine receptor 2)
- FBXL13 (F-box and leucine rich repeat protein 13)
- FFAR2 (free fatty acid receptor 2)
- FPR2 (formyl peptide receptor 2)
- GK (glycerol kinase)
- HCAR2 (hydroxycarboxylic acid receptor 2)
- HCAR3 (hydroxycarboxylic acid receptor 3)
- KCNJ15 (potassium inwardly rectifying channel subfamily J member 15)
- KCNJ2 (potassium inwardly rectifying channel subfamily J member 2)
- KRT23 (keratin 23)
- LIMK2 (LIM domain kinase 2)
- LOC641710
- LOC642103
- LOC642684
- LOC652578
- LOC728417 (uncharacterized LOC728417)
- LRG1 (leucine rich alpha-2-glycoprotein 1)
- MAK (male germ cell associated kinase)
- MCTP2 (multiple C2 and transmembrane domain containing 2)
- MGAM (maltase-glucoamylase)
- NAMPT (nicotinamide phosphoribosyltransferase)
- NCF4 (neutrophil cytosolic factor 4)
- NSUN7 (NOP2/Sun RNA methyltransferase family member 7)
- PYGL (glycogen phosphorylase L)
- RNF149 (ring finger protein 149)
- SLPI (secretory leukocyte peptidase inhibitor)
- STEAP4 (STEAP4 metalloreductase)
- TLR6 (toll like receptor 6)

Module: M13.16 Cytokines/chemokines
Module aggregate: A35
